Organism: Danio rerio
Source: Gene Ontology annotations
Aspect: molecular function
Evidence codes: IBA biological aspect of ancestor; IEA electronic annotation; ISS sequence or structural similarity

Genes annotated directly (2):
- alkbh5 (alkB homolog 5, RNA demethylase): enables, IEA; ISS; IBA
- fto (FTO alpha-ketoglutarate dependent dioxygenase): enables, IEA

GO term: mRNA N6-methyladenosine dioxygenase activity
Catalysis of the oxidative demethylation of N6-methyladenosine RNA, with concomitant decarboxylation of 2-oxoglutarate and releases oxidized methyl group on N6-methyladenosine as formaldehyde.
Identifier: GO:1990931
Synonyms: mRNA N(6)-methyladenine demethylase; mRNA N(6)-methyladenosine dioxygenase activity
Parent terms: is a oxidative RNA demethylase activity
